Disease: autosomal recessive Robinow syndrome 2
Species: Xenopus laevis
Database: Alliance of Genome Resources disease annotations
Description: A Robinow syndrome characterized bypostnatal mesomelic short stature and relative macrocephaly as well as dysmorphic facial features, including frontal bossing, hypertelorism, prominent eyes, wide short nose with anteverted nares, and triangular mouth that has material basis in homozygous or compound heterozygous mutation in the NXN gene on chromosome 17p13.
Identifier: DOID:0060974
Synonyms: NXN-RELATED CONDITION; RRS2
Parent terms: is a autosomal recessive disease; is a Robinow syndrome
Evidence codes: IEA electronic annotation

Associated genes (2):
- nxn.L (nucleoredoxin L homeolog): implicated via orthology, IEA based on NXN (Hsa)
- nxn.S (nucleoredoxin S homeolog): implicated via orthology, IEA based on NXN (Hsa)
